PD231044
Homo sapiens, Probes & Drugs

Targets (4):
- ALDH1A1 (aldehyde dehydrogenase 1 family member A1): biochemical pActivity 6.2
- GLA (galactosidase alpha): biochemical pActivity 5.1
- KDM4E (lysine demethylase 4E): biochemical pActivity 5.4
- MAPT (microtubule associated protein tau): biochemical pActivity 4.4
